# Skeletal muscle myoblast

Organism: Homo sapiens
Source: miEAA, Published cell specific mature

microRNAs (2):
hsa-miR-3919, hsa-miR-5008-3p
